Set: Blepharospasm
Species: Homo sapiens
Database: Harmonizome dataset CTD Gene-Disease Associations
Description: A focal dystonia that is characterized by the involuntary, forcible contraction of the muscles controlling eye blinks. (Human Disease Ontology, DOID_529)
Link: http://ctdbase.org/detail.go?type=disease&acc=MESH:D001764
Set type: disease
Association: gene-disease associations by manual literature curation
Measurement: association by literature curation

Genes (7):
DRD5, DRD2, HTR2C, DRD1, KCNH2, PRL, GRIA1
